# NONMMUG033665

Organism: Mus musculus
Source: miEAA, NPInter mature

microRNAs (5):
- mmu-miR-24-3p
- mmu-miR-296-5p
- mmu-miR-423-3p
- mmu-miR-6369
- mmu-miR-6413
